# Cpeb3

Organism: Mus musculus
Source: miEAA, miRTarBase mature

microRNAs (13):
mmu-miR-1192 mmu-miR-129-5p mmu-miR-136-5p mmu-miR-17-5p mmu-miR-185-5p mmu-miR-190a-5p mmu-miR-1964-5p mmu-miR-223-3p mmu-miR-3473a mmu-miR-495-3p mmu-miR-5114 mmu-miR-694 mmu-miR-882
